Organism: Homo sapiens
Source: Harmonizome dataset GO Biological Process Annotations 2025
Set type: biological process
Association: gene-biological process associations from curated gene annotations
Measurement: association by literature curation

Genes (15):
- ASTN1 (astrotactin 1)
- ASTN2 (astrotactin 2)
- CDK5R1 (cyclin dependent kinase 5 regulatory subunit 1)
- CNTN4 (contactin 4)
- NCAM2 (neural cell adhesion molecule 2)
- NINJ2 (ninjurin 2)
- NLGN1 (neuroligin 1)
- NLGN2 (neuroligin 2)
- NLGN3 (neuroligin 3)
- NLGN4X (neuroligin 4 X-linked)
- NLGN4Y (neuroligin 4 Y-linked)
- NRXN1 (neurexin 1)
- NRXN2 (neurexin 2)
- NRXN3 (neurexin 3)
- RET (ret proto-oncogene)

Gene list: neuron cell-cell adhesion
The attachment of a neuron to another cell via adhesion molecules. (Gene Ontology, GO_0007158)
Link: http://amigo.geneontology.org/amigo/term/GO:0007158
